# epithelial cell proliferation involved in renal tubule morphogenesis (GO:2001013)

Organism: Homo sapiens
Source: miEAA, GO Annotations indirect mature

microRNAs (36):
hsa-miR-548am-3p hsa-miR-548ah-3p hsa-miR-548aj-3p hsa-miR-7844-5p hsa-miR-7-1-3p hsa-miR-5193 hsa-miR-1236-3p hsa-miR-548ae-3p hsa-let-7c-5p hsa-miR-548x-3p hsa-miR-215-5p hsa-miR-548aq-3p hsa-miR-214-3p hsa-miR-223-3p hsa-miR-135a-5p hsa-miR-3183 hsa-miR-26b-5p hsa-miR-15b-5p hsa-miR-7-2-3p hsa-miR-96-5p hsa-miR-4723-3p hsa-miR-23a-3p hsa-miR-182-5p hsa-miR-135b-5p hsa-miR-676-5p
hsa-miR-6769b-3p hsa-miR-499a-3p hsa-miR-192-5p hsa-miR-92a-3p hsa-miR-548j-3p hsa-miR-4668-5p hsa-let-7b-5p hsa-miR-6515-3p hsa-miR-21-5p hsa-miR-33a-3p hsa-miR-7111-3p
